Organism: Homo sapiens
Source: Harmonizome dataset DisGeNET Gene-Disease Associations
Set type: disease
Association: gene-disease associations curated from genetic association studies
Measurement: genetic association by data aggregation from genome-wide association and other genetic association studies

Genes (32):
FANCB, GTF2I, FANCD2, FANCC, RAD51C, ELN, BRCA1, FANCA, FANCI, SLX4, XRCC2, RFWD3, FANCL, FANCF, FANCM, RFC2, UBE2T, BAZ1B, FANCG, LIMK1, ERCC4, CLIP2, TBL2, BRIP1, BRCA2,
SLC2A10, FANCE, GTF2IRD1, RAD51, MAD2L2, PALB2, ATP7A

Set: Abnormal Carotid Artery Morphology
any structural anomaly of the bilaterally paired branched arteries that deliver oxygenated nutrient filled blood from the heart to the head, neck, and brain; of the two common carotid arteries, which extend headward on each side of the anterior neck, the left originates in the arch of the aorta over the heart; the right originates in the brachiocephalic trunk, the largest branch from the arch of the aorta; each common carotid artery divides into an external and an internal carotid artery near the top of the thyroid (Mammalian Phenotype Ontology, MP_0004181)
Link: https://www.disgenet.org/browser/0/1/0/C4025211
